Organism: Homo sapiens
Source: Probes & Drugs

Targets (14):
- CYP1A2 (cytochrome P450 family 1 subfamily A member 2): biochemical pActivity 4.47
- CYP2C19 (cytochrome P450 family 2 subfamily C member 19): biochemical pActivity 5.7
- CYP2C9 (cytochrome P450 family 2 subfamily C member 9): biochemical pActivity 5.92
- CYP3A4 (cytochrome P450 family 3 subfamily A member 4): biochemical pActivity 6.3
- EGFR (epidermal growth factor receptor): biochemical pActivity 5.8
- ERBB2 (erb-b2 receptor tyrosine kinase 2): biochemical pActivity 4.77
- IGF1R (insulin like growth factor 1 receptor): biochemical pActivity 7.0; cellular pActivity 6.96
- INSR (insulin receptor): biochemical pActivity 7.14
- KDR (kinase insert domain receptor): biochemical pActivity 5.85
- LCK (LCK proto-oncogene, Src family tyrosine kinase): biochemical pActivity 6.47
- MAP2K1 (mitogen-activated protein kinase kinase 1): biochemical pActivity 6.74
- MET (MET proto-oncogene, receptor tyrosine kinase): biochemical pActivity 5.31
- PTK2 (protein tyrosine kinase 2): biochemical pActivity 6.82
- STK4 (serine/threonine kinase 4): biochemical pActivity 6.92

Compound: BMS-536924
